# mmu-miR-450a-2-3p

Organism: Mus musculus
Source: RegNetwork

Targets (276):
1110038F14Rik, 1700102P08Rik, 4933409K07Rik, A830073O21Rik, Abcb7, Acot7, Acsm2, Adam23, Adamts5, Adamts8, Adamtsl5, Adcy6, Adora3, Ahsa1, Amtn, Ank3, Ap2m1, Ap4m1, Apcdd1, Aph1a, Apip, Aqp4, Arhgap44, Arl4d, Asb3,
Asprv1, Atoh1, Avpi1, Barhl1, Barhl2, Bpifb2, Brsk1, Bub1, C1ql3, Ca11, Cabp2, Calcoco1, Ccar1, Ccdc178, Cd200r1, Cdx4, Cela1, Celsr2, Clip1, Clip3, Copz2, Cpxm2, Creb3, Ct55, Ctr9,
Cyfip2, Dag1, Dchs1, Dcp2, Ddb1, Dgat2l6, Dnmt3a, Efna5, Egfl8, Egln2, Elavl3, Elk1, Enpep, Eny2, Erlin1, Eva1c, Fam53c, Fbrs, Fbxo44, Fbxo9, Fcer1a, Fezf2, Fgf18, Fgfr2, Fosl1,
Foxp2, Fto, Fubp1, G3bp2, Gdi1, Ggt7, Gigyf1, Gm13629, Gm5617, Gm9949, Gorasp1, Grm5, Gxylt2, Hapstr1, Hdac3, Hdgfl2, Hmgb1, Hnrnpd, Hoxb6, Hs3st5, Htr2c, Igf2bp3, Il34, Ilf2, Ino80,
Ino80e, Inpp5j, Ivl, Josd1, Kap, Kcnk3, Kif2a, Klf2, Klk10, Krt4, Lcn4, Lgals4, Lhx6, Lmod2, Loxl3, Lrrc41, Lrrn2, Ltbp3, Luc7l3, M6pr, Maf1, Manf, Mapk7, Mbd2, Mcpt2,
Med12, Mettl9, Mgat5, Mid1, Mmp10, Mpc1, Mpg, Mrps33, Ms4a13, Mtf1, Mup1, Mup11, Mup2, Myf5, Nav1, Nav2, Nckap5l, Ncmap, Nectin2, Nefl, Neurl3, Nfib, Nfkb2, Nfkbid, Nid2,
Nkx2-2, Nnat, Nomo1, Nova2, Nr0b2, Nr6a1, Nrl, Numa1, Nyap1, Onecut2, Optn, Parpbp, Patz1, Pcdh19, Pcif1, Pde1c, Pde6h, Pdia3, Pfkfb2, Pgm3, Pgpep1l, Phc2, Pitx2, Pkp2, Plch1,
Plch2, Plekha3, Ppm1h, Ppp1r12c, Ppp1r16b, Ppp1r1b, Ppp2r2b, Ppp4r3b, Pprc1, Prex2, Prkcq, Prx, Psmd2, Pygm, Rabep1, Raet1d, Rasgef1c, Rbm25, Rbm39, Relb, Rhoh, Rhox2e, Rimbp3, Rnase9, Rnf44,
Rnf5, Robo2, Rxrg, Sap130, Sec61a2, Sell, Semg1, Senp3, Serf2, Sertad3, Sf3a3, Sfi1, Sh2b1, Shank3, Shkbp1, Shtn1, Sla2, Slamf6, Slc22a1, Slc30a3, Slc35e4, Slc39a13, Slc4a10, Slco5a1, Snrnp27,
Srgap2, Ssbp3, Sstr1, St8sia3, Stimate, Stk11ip, Stx5a, Syncrip, Synj2, Tac1, Taco1, Tbr1, Tcf4, Tecta, Tet3, Tex26, Tfip11, Tgm3, Timm10, Timm10b, Tirap, Tmco5a, Tnp1, Tnrc6b, Togaram2,
Tpbg, Tram1, Trim2, Trim24, Trim62, Tsc22d3, Tsc22d4, Tssk3, Ttll3, Tyrobp, Tyw1, Usp12, Vps50, Washc3, Wnk4, Xkrx, Zbtb34, Zbtb4, Zfhx4, Zfp207, Zfp219, Zfp36l1, Zfp646, Zfp704, Zmynd15,
Zswim8
